GNG3
Homo sapiens, Harmonizome dataset Pathway Commons Protein-Protein Interactions

guanine nucleotide binding protein (G protein), gamma 3. Guanine nucleotide binding proteins are heterotrimeric signal-transducing molecules consisting of alpha, beta, and gamma subunits. The gamma subunit determines the specificity of which signaling pathways will be affected by this particular complex. The protein encoded by this gene represents the gamma subunit of both inhibitory and stimulatory complexes. [provided by RefSeq, Jan 2012] (NCBI Entrez Gene Database, 2785)

Link: http://www.ncbi.nlm.nih.gov/gene/2785
Set type: interacting protein
Association: protein-protein associations from low-throughput or high-throughput protein-protein interaction data
Measurement: association by data aggregation

Genes (197):
CD86 GNG4 OPN1MW FGFR3 PLCG1 WNT8A WNT8B GPSM2 IGLC6 KCNJ3 CYFIP2 WNT10A ZMYM2 OPN5 SYK KL FZD10 PIK3CG ABI1 CACNA1D ADCY5 IGHG3 ADCY6 FGF22 CD80
CUX1 SNAP25 FGF2 ADRA2C FZD7 WNT5A GNAI3 IGKV1-5 CACNA1E SHC1 IGLC1 FGF6 WNT3A VAMP8 GNG2 WNT2B MYO18A RHOA VAV2 PLCB1 TXK BAIAP2 VAV3 GRK2 FGF4
GNB4 RRH RAP1GAP GRK1 FGF5 RAC1 FZD2 VAMP1 GRB2 CACNA1C WASF3 FCGR1A GRAP2 AKT1 WASF2 CPSF6 FZD6 WNT10B FGF23 GNG8 WNT1 LCK PDPK1 GAB1 FGFR1
LRP5 GNB3 IGLC2 TRIM24 LCP2 CACNB3 GCG FGFR1OP2 SOS1 BTK ITK PIK3CD GNG5 FGF8 PLCB3 GRK3 KCNJ5 IGKC CACNB2 GRK4 GNG11 OPN1SW PIK3CB FZD4 GNG13
PIK3CA WNT9A PLCB2 GNGT1 IGHG1 IGKV4-1 ITPR1 GRK5 GNG10 FYN CACNA1B FGF1 OPN1LW FGFR2 RGR FZD1 IGHG4 GAB2 FCGR3A FZD9 AKT3 LRP6 FGF17 GPSM1 WASF1
WNT3 FGF16 OPN3 WNT16 LAT2 CD3G BCR WNT9B FGF20 GARNL3 FZD5 KCNJ9 GNB1 ITPR2 GNB5 FZD3 LRRFIP1 IGLC3 FZD8 AKT2 WNT2 FGFR4 GNG7 WNT7A ABI2
GRK6 WNT6 FGF7 PLCB4 IGHG2 RHO FGF19 LAT NCKAP1 PTK2B SNAP23 GNGT2 CACNA1A WNT11 KLB CNTRL VAMP3 CD247 WNT7B FGF10 WNT5B STX3 PDC NME2 TEC
WNT4 FGF9 KCNJ6 GNB2 GNG12 GRK7 ADCY2 ITPR3 BRK1 PLCG2 CACNA2D2 FGF3 FGF18 CD28 CEP43 ADRA2A GCGR FCGR2A CACNA1G VAV1 VAMP2 SNAP29
